Organism: Homo sapiens
Source: ChEA3 tissue library, pancreas
Content: genes co-expressed with the factor in samples of this tissue

Co-expressed genes (300):
OPRM1 RP1L1 RP11-551L14.4 ZNF774 EFCAB5 FAM241A ZNF19 SRARP ORC4 AMD1P4 PDE6A ZC3H14 ATP6V0A2 GSG1 RP11-226E21.4 SLC4A5 GNRHR2 FBXO24 STRC TIGD1 HERC2P8 HERC2P5 RD3 CYP8B1 AC073333.1
AC004076.7 RP11-216M21.1 DDHD1 MORC4 ADGRD2 ZNF382 OLA1P3 ATXN3 FCAR ZNF442 CRYBB2P1 KIF6 HYKK WDR93 RP11-153M7.3 CYP4F8 ZNF891 MTRNR2L6 OR7D2 TSEN2 REL ZNF8 PLCD4 SPATA6L MRPS17P1
LHFPL5 KCTD19 RP11-504P24.3 CHRM5 PLEKHD1 TMEM45A FAM221B AGO3 TMPRSS11BNL RBM28 GTF2IP7 MEGF11 PRDM7 SULT1B1 AP4S1 EFCAB6 DAPK2 HTRA4 MPV17L SEPTIN7P2 ATP9B XKR5 MYCBPAP WDPCP C2orf92
TAC4 ZNF788P CTB-167G5.6 AC017081.1 AC017081.3 HTR3B BLOC1S6 KPNA5 DNAAF4 CCDC38 DCDC1 C4orf36 CCL16 RP11-111M22.2 DZANK1 RP11-104H15.12 CYSLTR1 PCDHGA8 RP11-332O19.2 ACSM2B ZNF519 CTCFL FAM186A XPNPEP3 AC079753.4
CCDC30 FSIP2 C1QTNF7 RPS6KL1 RP11-157L3.11 FRK ACSM2A GLIPR1L2 RP11-307A17.2 GOLGA2P5 AGXT FBXW12 WFDC1 CFAP97D1 NUBPL ASB3 TPTE2P2 RP11-455G16.1 NPIPB4 POU5F2 CFAP74 CTD-2206N4.4 PRDM14 HELB LDHAL6CP
CCDC27 MTRNR2L1 TSPAN10 GYG2P1 C2CD3 TRPM6 IDO2 LDHAL6A L2HGDH ZNF37A PARP15 SFT2D2 TIMM23B ZNF571 CSPG4P12 ZNF527 DNAJB7 CA5A KCNG4 CFAP69 AC010287.1 ATP5MGL AOX2P ZNF665 ACKR2
ZNF101 RP5-1063M23.3 DNAAF1 MTRNR2L10 ANKLE1 ZNF37BP DYNAP UPB1 PABPC1P11 STMND1 LINC02898 RNFT2 ASPA XKR4 NANOG TAF1L UTS2B ASTN2 CHRNB4 RYR3 SAG C1orf167 AAK1 TMC2 NPY6RP
ZNF793 REDIC1 ZBTB8B MDM4 RPAP2 SPATA21 ABCC9 RPS6KA5 IRAK1BP1 PPP5D1P ZNF225 USP8 NOPCHAP1 TSPAN19 SMG1P1 MTO1 RP11-1023L17.1 IZUMO1 RLIMP1 SPATA17 ZNF791 CNKSR3 LCLAT1 LPO ALOX12P2
CTC-281F24.3 LRRC37B NPAP1 NIBAN3 ZNF383 CFL1P1 ASB18 FAM227A ODF2L AF111168.1 DFFB OPHN1 ENPP6 HLA-DQA1 TMEM116 ATP1A4 DMAC2L SYNPO2L NPHP1 RP11-624J6.2 AKAP6 SLC1A6 EFCAB12 C12orf76 ADIPOQ
ACBD7 KIR3DX1 CEACAM22P SIAH1 NXNL2 KCNV1 ZNF280D LINC00680 HRG LRRC57 TOGARAM2 ZC3H11D DNM1P46 TCF23 GRM6 KLHL33 CDKL5 CACNB4 NCBP3 ZNF556 MTPAP CHRNA7 CTD-2562G15.2 SFXN2 ANKRD20A3P
CASP16P AC073065.3 RGR HINFP PUS7L ZNF490 FTO MGAT4C TSSC2 HAMP SIGLEC8 LINC03042 TUBGCP4 PCDHA9 EPB41L4A TMEM212 TMEM78 MAS1 ARL17A RPL3L TTC16 GOLGA6L22 SCAI WHAMMP3 TRPV3
REV3L IZUMO2 PCDHGA6 KCNE1 FAM221A CYP1A2 CCDC122 GPATCH2L POU6F2 POLR1HASP RP11-452D2.2 VENTXP4 ZNF713 RP11-74M13.4 TMEM266 NPM1P30 LRCH3 USP49 MUC7 IL12RB1 KIAA1328 ZNF26 NSUN4 BMS1P1 AC009060.1

Transcription factor: ESR2 (estrogen receptor 2)
